Organism: Candida albicans SC5314
Source: Gene Ontology annotations
Aspect: molecular function
Evidence codes: IBA biological aspect of ancestor

Genes annotated directly (1):
- COQ3: enables, IBA

GO term: polyprenyldihydroxybenzoate methyltransferase activity
Catalysis of the reaction: a 3,4-dihydroxy-5-all-trans-polyprenylbenzoate + S-adenosyl-L-methionine = a 3-methoxy,4-hydroxy-5-all-trans-polyprenylbenzoate + S-adenosyl-L-homocysteine + H+.
Identifier: GO:0010420
Synonyms: 3,4-dihydroxy-5-polyprenylbenzoic acid O-methyltransferase activity
Parent terms: is a S-adenosylmethionine-dependent methyltransferase activity
